cellular response to cytokine stimulus
Homo sapiens, Harmonizome dataset GO Biological Process Annotations 2023

Any process that results in a change in state or activity of a cell (in terms of movement, secretion, enzyme production, gene expression, etc.) as a result of a cytokine stimulus. (Gene Ontology, GO_0071345)

Link: http://amigo.geneontology.org/amigo/term/GO_0071345
Set type: biological process
Association: gene-biological process associations from curated gene annotations
Measurement: association by literature curation

Genes (309):
ACOD1, ADAMTS12, ADAMTS7, AIF1, AIM2, AKAP6, AKT1, ALOX15, ANKRD1, AQP4, ARHGEF2, ASAH1, ASAH2, AXL, BAG4, BRCA1, CACTIN, CALM1, CAMK2A, CASP1, CBL, CCL1, CCL11, CCL13, CCL14,
CCL15, CCL16, CCL17, CCL18, CCL19, CCL2, CCL20, CCL21, CCL22, CCL23, CCL24, CCL25, CCL26, CCL3, CCL3L1, CCL4, CCL4L1, CCL5, CCL7, CCL8, CCR1, CCR2, CCR7, CD4, CD40,
CD47, CD58, CDC34, CDK9, CEBPA, CHI3L1, CHUK, CIB1, CLCF1, CRHBP, CRIPTO, CRLF1, CRLF2, CRNN, CSF1R, CSF2, CSF2RA, CSF2RB, CSF3, CSF3R, CTSG, CX3CL1, CXCL12, CXCL8, CXCR4,
DAB2IP, DAPK1, DAPK3, DCSTAMP, DHX9, DOCK8, DPYSL3, DUOX1, DUOX2, DUSP1, EBI3, EDN2, EGR1, EPOR, EPRS1, ERBIN, EREG, FER, FLT3, FOXC1, FOXH1, GAPDH, GAS6, GATA3, GBA1,
GBP1, GBP2, GBP3, GBP4, GBP5, GBP6, GHR, GPER1, GREM2, GSDME, GSK3A, GSK3B, HAS2, HAX1, HCK, HCLS1, HIF1A, HLA-DPA1, HMHB1, HNRNPU, HTRA2, HYAL1, HYAL2, IFI16, IFIT1,
IFITM2, IFNA1, IFNA10, IFNA14, IFNA16, IFNA17, IFNA2, IFNA21, IFNA4, IFNA5, IFNA6, IFNA7, IFNA8, IFNAR1, IFNAR2, IFNB1, IFNE, IFNK, IFNW1, IKBKB, IL11RA, IL12B, IL12RB1, IL12RB2, IL13RA1,
IL13RA2, IL1A, IL1B, IL21R, IL23R, IL27RA, IL2RB, IL2RG, IL31RA, IL36A, IL36B, IL36G, IL37, IL38, IL3RA, IL4R, IL5RA, IL6, IL6R, IL6ST, IL7, IL7R, IL9R, INPP5K, IRAK3,
IRAK4, IRF1, IRF5, IRF8, IRGM, JAK1, JAK2, JAK3, KHSRP, KIT, LDLRAP1, LEF1, LEPR, LGALS9, LIFR, LILRA1, LILRA2, LILRA3, LILRA4, LILRB1, LILRB2, LILRB4, LILRP2, LRCH1, LRP8,
LRRK2, MAPK11, MAPK13, MME, MNDA, MT1X, MT2A, MYLK3, NDUFA13, NFAT5, NFE2L2, NFKB1, NFKBIA, NKX3-1, NLRP12, NLRP7, NPNT, NPR2, NR1D1, NUMBL, OAS1, OCSTAMP, OSMR, OXSR1, PDE12,
PDE1B, PDE2A, PF4, PHB1, PID1, PLP2, PNPT1, POU4F1, POU4F2, PRKACA, PRLR, PTGIS, PTPN11, PTPN6, PTPRJ, PTPRT, PYCARD, PYDC5, PYHIN1, RBMX, RC3H1, RELA, RHEX, RHOA, RIPK1,
RIPOR2, RO60, RPL13A, RPS3, RUFY4, SBNO2, SELPLG, SFRP1, SH2B3, SHMT1, SHPK, SIRPA, SIRT1, SLC12A2, SLC26A6, SMPD4, SOCS1, SOCS5, SOS1, SOX9, SPAM1, ST3GAL6, STAT1, STAT3, STAT4,
STAT5A, STAT5B, STAT6, STK39, SYNCRIP, TANK, TCF7, TCL1A, TLR2, TLR4, TNFRSF1A, TNFRSF21, TNFSF11, TPR, TRADD, TRAF6, TRIM6, TYK2, UBE2G2, UBE2K, UPF1, USP10, WNK1, WNT5A, XBP1,
XCL1, XCL2, YBX3, ZC3H12A, ZFAND6, ZFP36, ZFP36L1, ZFP36L2, ZNF675
